Relations of Homo sapiens STX17 in MSigDB transcription factor motif sets, through Pathway Commons

STX17 has its expression controlled by DBP; FOXO4; IRF1; JUN; SP1; TFAP4.